Disease: Dyschondroplasias
Species: Homo sapiens
Database: DisGeNET, curated associations
UMLS: C0013366
Class: Congenital Abnormality

Associated genes (19):
- VEGFA (vascular endothelial growth factor A): score 0.31; CTD; 1 papers
- BCL2 (BCL2 apoptosis regulator): score 0.30; CTD; 1 papers
- COL2A1 (collagen type II alpha 1 chain): score 0.30; CTD; 1 papers
- COL9A1 (collagen type IX alpha 1 chain): score 0.30; CTD; 2 papers
- COL11A1 (collagen type XI alpha 1 chain): score 0.30; CTD; 1 papers
- FLNA (filamin A): score 0.30; CTD; 1 papers
- FLT1 (fms related receptor tyrosine kinase 1): score 0.30; CTD; 1 papers
- GLB1 (galactosidase beta 1): score 0.30; CTD; 1 papers
- HSPG2 (heparan sulfate proteoglycan 2): score 0.30; CTD; 2 papers
- IDH1 (isocitrate dehydrogenase (NADP(+)) 1): score 0.30; ORPHANET; 2 papers
- IDH2 (isocitrate dehydrogenase (NADP(+)) 2): score 0.30; ORPHANET; 2 papers
- KDR (kinase insert domain receptor): score 0.30; CTD; 1 papers
- PTH1R (parathyroid hormone 1 receptor): score 0.30; ORPHANET; 2 papers
- TRAPPC2 (trafficking protein particle complex subunit 2): score 0.30; CTD; 0 papers
- CHST3 (carbohydrate sulfotransferase 3): score 0.30; CTD; 1 papers
- ADAMTSL2 (ADAMTS like 2): score 0.30; CTD; 1 papers
- DLL3 (delta like canonical Notch ligand 3): score 0.30; CTD; 1 papers
- SOST (sclerostin): score 0.30; CTD; 0 papers
- TRPV4 (transient receptor potential cation channel subfamily V member 4): score 0.30; CTD; 1 papers
